GO term: UDP-xylose transmembrane transporter activity
Species: Arabidopsis thaliana
Database: Gene Ontology annotations
Description: Enables the transfer of UDP-xylose from one side of a membrane to the other. UDP-xylose is a substance composed of xylose in glycosidic linkage with uridine diphosphate.
Identifier: GO:0005464
Parent terms: is a pyrimidine nucleotide-sugar transmembrane transporter activity
Aspect: molecular function
Evidence codes: IBA biological aspect of ancestor; IDA direct assay

Genes annotated directly (5):
- AT1G06890 (nodulin MtN21 /EamA-like transporter family protein): enables, IDA PMID:25804536; IBA
- AT2G28315 (Nucleotide/sugar transporter family protein): enables, IDA PMID:25804536; IBA
- AT2G30460 (Nucleotide/sugar transporter family protein): enables, IDA PMID:25804536; IBA
- AT5G55950 (Nucleotide/sugar transporter family protein): enables, IBA
- AT5G57100 (Nucleotide/sugar transporter family protein): enables, IBA
